# MARK1 (microtubule affinity regulating kinase 1)

Organism: Homo sapiens
Source: KEA3, PhosphoSitePlus 2021 library
Content: substrates from PhosphoSitePlus

Substrates (3):
FEZ1 MAPT DIXDC1
